Organism: Mus musculus
Source: Alliance of Genome Resources curated wild-type expression
Aspect: anatomical structure

Genes expressed here (29):
- Anxa2 (annexin A2): (TS28, western) PMID:21518694
- Apoe (apolipoprotein E): (TS28, western) PMID:21518694
- Calu (calumenin): (TS28, immunohistochemistry) PMID:22178608
- Cnp (2',3'-cyclic nucleotide 3' phosphodiesterase): (TS28, immunohistochemistry) PMID:21545793
- Cntn2 (contactin 2): (TS27, immunohistochemistry) PMID:8089271; (TS26, immunohistochemistry) PMID:12950086; 1 more
- Cyp17a1 (cytochrome P450, family 17, subfamily a, polypeptide 1): (TS28, immunohistochemistry) PMID:7588260; (TS27, immunohistochemistry) PMID:7588260
- Efna5 (ephrin A5): (TS27, immunohistochemistry) PMID:20738842; (TS24, immunohistochemistry) PMID:20738842; 1 more
- Elmo1 (engulfment and cell motility 1): (TS28, RNA in situ) PMID:31521773
- Elmo2 (engulfment and cell motility 2): (TS28, RNA in situ) PMID:31521773
- Elmo3 (engulfment and cell motility 3): (TS28, RNA in situ) PMID:31521773
- Epha3 (Eph receptor A3): (TS24, immunohistochemistry) PMID:15892098; (TS26, immunohistochemistry) PMID:15892098; 1 more
- Gfap (glial fibrillary acidic protein): (TS28, western) PMID:21518694
- L1cam (L1 cell adhesion molecule): (TS24, immunohistochemistry) PMID:15892098; (TS26, immunohistochemistry) PMID:15892098
- Ldlr (low density lipoprotein receptor): (TS28, RNA in situ) PMID:21518694; (TS28, western) PMID:21518694
- Mbp (myelin basic protein): (TS28, immunohistochemistry) PMID:18490449
- Neo1 (neogenin): (TS24, immunohistochemistry) PMID:23457482
- Nfil3 (nuclear factor, interleukin 3, regulated): (TS28, knock-in reporter) PMID:19995955
- Npy1r (neuropeptide Y receptor Y1): (TS28, RNA in situ) PMID:9722158
- Opalin (oligodendrocytic myelin paranodal and inner loop protein): (TS28, immunohistochemistry) PMID:18490449
- Pak1 (p21 (RAC1) activated kinase 1): (TS26, immunohistochemistry) PMID:12950086
- Pcna (proliferating cell nuclear antigen): (TS28, western) PMID:21518694
- Pcsk9 (proprotein convertase subtilisin/kexin type 9): (TS28, RNA in situ) PMID:21518694
- Plxna1 (plexin A1): (TS24, immunohistochemistry) PMID:11241833
- Pou2f2 (POU domain, class 2, transcription factor 2): (TS28, RNA in situ) PMID:1550677
- Rbfox1 (RNA binding protein, fox-1 homolog (C. elegans) 1): (TS28, RNA in situ) PMID:21346316
- Rbfox3 (RNA binding protein, fox-1 homolog (C. elegans) 3): (TS28, western) PMID:21518694
- Rgma (repulsive guidance molecule family member A): (TS24, immunohistochemistry) PMID:23457482
- Rgmb (repulsive guidance molecule family member B): (TS24, immunohistochemistry) PMID:23457482
- Tubb3 (tubulin, beta 3 class III): (TS28, western) PMID:21518694

Further genes annotated to more specific terms (3):
- Rtn4 (reticulon 4)
- Crtac1 (cartilage acidic protein 1)
- Rtn4r (reticulon 4 receptor)

Structure: olfactory tract
Identifier: EMAPA:35615
Parent terms: part of olfactory cortex
Child terms with annotated genes: lateral olfactory tract (4)
